Disease: amyotrophic lateral sclerosis type 22
Species: Caenorhabditis elegans
Database: Alliance of Genome Resources disease annotations
Description: An amyotrophic lateral sclerosis that has material basis in mutation in the TUBA4A gene on chromosome 2q35.
Identifier: DOID:0060355
Synonyms: ALS 22; ALS22; amyotrohpic lateral sclerosis 22 with or without frontotemporal dementia; amyotrophic lateral sclerosis 22; amyotrophic lateral sclerosis 22 with frontotemporal dementia; amyotrophic lateral sclerosis 22 with or without frontotemporal dementia
Parent terms: is a amyotrophic lateral sclerosis; is a frontotemporal dementia
Evidence codes: IEA electronic annotation

Associated genes (9):
- mec-12 (Detyrosinated tubulin alpha-3 chain): implicated via orthology, IEA based on TUB1 (Sce), TUB3 (Sce), TUBA4A (Hsa)
- tba-1 (Tubulin alpha chain): implicated via orthology, IEA based on TUB1 (Sce), TUB3 (Sce)
- tba-2 (Tubulin alpha-2 chain): implicated via orthology, IEA based on TUB1 (Sce), TUB3 (Sce)
- tba-4 (Tubulin alpha chain): implicated via orthology, IEA based on TUB1 (Sce), TUB3 (Sce)
- tba-5 (Tubulin alpha chain): implicated via orthology, IEA based on TUB1 (Sce)
- tba-6 (Tubulin alpha chain): implicated via orthology, IEA based on TUB1 (Sce)
- tba-7 (Tubulin alpha chain): implicated via orthology, IEA based on TUB1 (Sce), TUB3 (Sce)
- tba-8 (Tubulin alpha-8 chain): implicated via orthology, IEA based on TUB1 (Sce), TUB3 (Sce)
- tba-9 (Tubulin alpha chain): implicated via orthology, IEA based on TUB1 (Sce), TUB3 (Sce)
